# PD179716

Organism: Homo sapiens
Source: Probes & Drugs

Targets (7):
- HTR1A (5-hydroxytryptamine receptor 1A): biochemical pActivity 5.77
- HTR1B (5-hydroxytryptamine receptor 1B): biochemical pActivity 5.77
- HTR1D (5-hydroxytryptamine receptor 1D): biochemical pActivity 5.77
- HTR1F (5-hydroxytryptamine receptor 1F): biochemical pActivity 5.77
- HTR2A (5-hydroxytryptamine receptor 2A): biochemical pActivity 6.68
- HTR2B (5-hydroxytryptamine receptor 2B): biochemical pActivity 6.68
- HTR2C (5-hydroxytryptamine receptor 2C): biochemical pActivity 6.68
